p23
Homo sapiens, Harmonizome dataset GeneRIF Biological Term Annotations

Set type: biological term
Association: gene-biological term associations from literature-supported statements describing functions of genes
Measurement: association by literature curation

Genes (39):
AGO2, AHR, AR, BAX, CASP3, CASP7, CASP9, CD247, CFL1, CSNK2A1, DKC1, EGLN1, ESR1, F2R, F2RL1, FKBP4, FKBP5, HIF1A, HSP90AA1, HSP90AB1, HSPA1A, MIR101-1, NKX2-1, NR3C1, OPRM1,
P2RY4, PARP1, PGR, PRKCD, PRSS3, PTGES, PTGES3, PTPN2, PYDC1, TEP1, TERC, TMED10, TMED2, TPT1
